# GTEx Pituitary 20-29 vs 70-79

Organism: Homo sapiens
Source: Enrichr library GTEx Aging Signatures 2021
Set type: genes differentially expressed between older and younger samples
Resource: https://gtexportal.org/

Up-regulated or higher (250):
ACAN, ADAMDEC1, ADAMTS4, AGT, AHSP, ALOX15B, ANKRD33, ANXA13, AOC4P, APOA2, APOC1P1, AREG, ARHGAP44-AS1, ASNSP1, AZGP1, BCORP1, BEND2, BIRC7, BMX, BPIFA1, BSND, BTNL3, C3, C6, C7,
CA1, CATSPERB, CCKAR, CCL23, CD163, CDH19, CEACAM5, CFHR3, CHAT, CHI3L1, CHI3L2, CHL1-AS1, CHRNB3, CIROP, CLCA1, CLEC5A, CLSPN, CNPY1, COMP, CRP, CST1, CXCL1, CXCL17, CXCL6, CYP11B1,
CYP1B1, CYP24A1, CYP3A43, CYP3A7, DCXR-DT, DDX3Y, DEFA6, DEFB1, DEFB119, DMBT1, E2F8, EIF1AY, ELANE, EPB42, EXOC1L, F11, F13A1, FABP4, FAM216B, FAM240A, FAM3D, FCAR, FCGR1A, FCGR3A, FGA,
FGB, FGF7, FGG, FGL1, FMO6P, FNDC1, FOLR3, GABRA2, GCGR, GDF15, GOLGA6L3P, GPRC5A, GSX2, GYPA, H1-3, H19, H2BC9, H4C3, HAPLN1, HP, HS3ST2, HSD17B2, HSFY3P, HTN3, IGFBP1,
IL12A-AS1, IL1R2, IL33R, IL6, IRX4, KC6, KDM5D, KLRD1, KRT8P8, KRTAP5-5, LBP, LCN2, LCN9, LECT2, LEPR, LGSN, LHX9, LINC00485, LINC00619, LINC00839, LINC00968, LINC01087, LINC01443, LINC01444, LINC01554,
LINC01985, LINC01993, LINC02432, LINC02616, LINC02783, LOC100129066, LOC100131635, LOC100310782, LOC100422622, LOC101928251, LOC101928797, LOC101928858, LOC101929427, LOC102724560, LOC105374428, LOC105374811, LOC105378933, LOC440910, LUARIS, MMP3, MS4A3, MUC7, MYBPC2, MYBPH, MYL10,
MYOCD, MYT1L-AS1, NGF-AS1, NLGN4Y, NNMT, NR1I3, NT5DC4, NTRK3-AS1, ODAM, OR2AE1, OR4A47, OR5M4P, OTOG, OVOS2P, PAX1, PCP4L1, PENK-AS1, PF4V1, PHGR1, PIP, PLA2G2A, PLA2G5, PLEKHG7, PLEKHS1, PPDPFL,
PRKY, PROKR2, PRTN3, PSG4, RFX6, RN7SL236P, RN7SL471P, RN7SL812P, RNASE2, RNASE3, RNU6-476P, ROS1, RPL15P11, RPS2P36, RPS3AP11, RPS4Y1, RSPO2, S100P, SAA1, SAA2, SCAT8, SCEL, SCGB2A2, SCN1A, SERPINA3,
SERPINB4, SERTM2, SFTPB, SGO1, SLC11A1, SLC30A2, SLC6A19, SLC7A11-AS1, SLCO4A1-AS1, SLED1, SLN, SOCS3-DT, SPP1, ST6GALNAC1, STATH, STEAP4, SUGT1P2, SULT1B1, SULT1E1, SYT8, TACR1, TBX15, TERT, TEX41, TMEM92,
TMEM92-AS1, TMPRSS4, TMSB4Y, TNFAIP6, TNFRSF11B, TNFRSF17, TNFSF14, TNIP3, TREM1, TRIM10, TRIM58, TTTY10, TTTY14, TUBA3E, TUFMP1, TXLNGY, UPK1B, USP9Y, UTY, VN1R54P, VWFP1, WNT16, ZFY, ZNF385D, ZPLD1

Down-regulated or lower (250):
NEFM IZUMO2 RPL21P8 POLRMTP1 UCMA LOC105374344 CCL3L3 AMY2A HORMAD2 AQP2 PNLIP SND1-DT SIRPD BRINP3 COL13A1 OR10G2 MTATP8P2 S1PR5 CD1C FFAR1 PRM1 CXCR3 OPALIN CCL22 RN7SL583P
CNTNAP4 PGR LOC339298 LINC02172 RGPD6 LINC00705 SLC17A8 VSTM1 GATD3 LRRC18 DCAF12L1 CA4 RPS3AP8 PWRN2 CBLN4 LOC100129291 GKN1 OBP2A C1QL2 KRTAP11-1 ASIC2 OR10G3 CCT8L1P LINC00636 DACH2
CCL11 UPK2 FATE1 APCDD1L LNCARSR LINC00200 LOC100421100 GRM3 CD109-AS1 NRK GXYLT1P5 HLA-DQA2 DEFB135 LINC02067 PGM5P3-AS1 BTF3P14 LOC102724719 SRP72P2 ACE3P BPIFC TVP23CP1 CGB5 CHRND LRRC15 TUBA3GP
CHCT1 XIST CPXM1 GATA4 COL28A1 GREM1-AS1 SELENOV VSTM2B-DT RPL31P49 B4GALT4-AS1 LOC442087 GPC3 LINC00892 FAM230J LOC101927855 CCKBR SHH KRT78 RNPC3P1 RNF223 LINC02249 IFNG KLK2 SBF1P1 APCDD1L-DT
LOC100419847 XCL1 LINC00906 NOVA1-DT RYR3-DT PARM1-AS1 ARC VCX3A ARPP21 SYCN AVPR2 HSPB3 SHANK2-AS1 LOC102724594 C6orf15 CD1E CCER1 LINC00316 FCER2 RPL7P19 TCF21 MPPED1 LRRC77P CT55 GFY
DDN UGT2A1 LINC01639 TMCO5A LINC01115 NR0B1 SPHKAP GAD2 OR4A46P CD207 DHRS7C TGFBR3L SLC7A3 PLAC1 CNDP1 CBLN2 CALHM4 SMR3B LINC02148 RBP3 CD3D ABCC11 ZEB2P1 ERICH3-AS1 GRID2
LINC01625 IDO1 LINC01732 NBPF4 PIN1-DT MTND1P23 CHRM2 GOLGA8DP ITIH2 ISM2 OR51E1 LINC01215 CYP4F60P RGPD2 GLIS2-AS1 FOXS1 LINC02607 SIGLEC17P KLK6 GPRACR LINC02774 PRLH RN7SKP276 NREP GDF5
RAX2 OLIG2 TERLR1 STRCP1 CLEC4M LOC100132857 SCT PPM1AP1 KLK3 LINC01739 DDX59-AS1 FOSB PTPRD-DT DIPK1C SRGAP3-AS4 LINC01858 OR13C9 LINC01563 RPL18P13 RPSAP14 PPIAP52 SOX3 PGM5P4-AS1 ADGRF5P1 GALR1
KRT32 TSIX FCER1A HTR1A LINC00658 NEUROD1 TMEM235 AMD1P1 VSTM2B HOXC12 NLRP7 IQCJ ADAD1 KIRREL3 KRT17P3 DNM3-IT1 OLIG1 LINC02301 OBP2B PRM2 PPP1R3A IQSEC3P3 NAV2-AS4 ZNF683 LOC100130587
LOC100422024 LOC100421465 LINC00867 AIPL1 RPL35AP29 CACNA1I ERMN BTBD17 TTC4P1 GREM1 OR7E102P MYOG MAFTRR NBPF6 SIK1 LOC101927690 HTR3C HSFX2 SAMSN1-AS1 LINC01402 LOC100421508 NUTM1 CACNG3 MOBP C11orf87
